GO0010591 regulation of lamellipodium assembly
Homo sapiens, miEAA, miRWalk GO mature

microRNAs (14):
- hsa-miR-130b-5p
- hsa-miR-16-5p
- hsa-miR-17-5p
- hsa-miR-193b-3p
- hsa-miR-218-5p
- hsa-miR-222-3p
- hsa-miR-26a-2-3p
- hsa-miR-26a-5p
- hsa-miR-26b-5p
- hsa-miR-346
- hsa-miR-34a-5p
- hsa-miR-615-3p
- hsa-miR-877-3p
- hsa-miR-940
